Organism: Homo sapiens
Source: Enrichr library Orphanet Augmented 2021
Set type: genes associated with a disease
Resource: http://www.orphadata.org/

Genes (101):
A2ML1, AADACL2, AADACL3, ABCA12, ANXA8, ANXA8L1, BPIFC, CALML3, CALML5, CAPN6, CAPNS2, CARD18, CASP14, CERS3, COL6A6, CRCT1, CSH1, CSHL1, CTSV, DAAM1, DACT2, DLK1, DSC3, DSG1, FAM25BP,
FAM25G, FBLN1, FREM1, HAND1, HEPHL1, IGFL3, IGSF9, IL36RN, IL38, IVL, KANK4, KLK5, KLK8, KLK9, KPLCE, KPRP, KRT14, KRT16, KRT16P3, KRT16P5, KRT16P6, KRT5, KRT6A, KRT6B, KRT6C,
KRT77, KRT9, KRTDAP, LAMB4, LCE2D, LCE6A, LGALS7, LGALS7B, LIPK, LY6D, LY6G6C, MAB21L4, MARCHF11, MDFI, MUC15, NCCRP1, OVCH2, PALMD, PGLYRP3, PHOX2A, PHOX2B, PIK3C2G, PKP1, PLA2G2F, PSAPL1,
RBP1, RNASE7, S100A7, S100A7A, SACK1C, SDR9C7, SERPINA12, SERPINB13, SLC10A6, SLC18A3, SLC6A2, SLIT3, SPINK5, SPRR1B, SPRR2E, SPRR2G, SPRR4, SPTLC3, TACC2, TCHHL1, TFAP2B, TMPRSS11F, TRIM29, VGLL1, WFDC5,
ZNF750

Gene set: Postural orthostatic tachycardia syndrome due to NET deficiency ORPHA:443236
